Gene set: PYGL
Species: Homo sapiens
Database: Harmonizome dataset Pathway Commons Protein-Protein Interactions
Description: phosphorylase, glycogen, liver. This gene encodes a homodimeric protein that catalyses the cleavage of alpha-1,4-glucosidic bonds to release glucose-1-phosphate from liver glycogen stores. This protein switches from inactive phosphorylase B to active phosphorylase A by phosphorylation of serine residue 15. Activity of this enzyme is further regulated by multiple allosteric effectors and hormonal controls. Humans have three glycogen phosphorylase genes that encode distinct isozymes that are primarily expressed in liver, brain and muscle, respectively. The liver isozyme serves the glycemic demands of the body in general while the brain and muscle isozymes supply just those tissues. In glycogen storage disease type VI, also known as Hers disease, mutations in liver glycogen phosphorylase inhibit the conversion of glycogen to glucose and results in moderate hypoglycemia, mild ketosis, growth retardation and hepatomegaly. Alternative splicing results in multiple transcript variants encoding different isoforms.[provided by RefSeq, Feb 2011] (NCBI Entrez Gene Database, 5836)
Link: http://www.ncbi.nlm.nih.gov/gene/5836
Set type: interacting protein
Association: protein-protein associations from low-throughput or high-throughput protein-protein interaction data
Measurement: association by data aggregation

Genes (604):
HNRNPR, PKP1, CDC5L, GAPDH, SF3B4, RPL23, BCL2L2-PABPN1, HNF4A, RFC4, RYR2, STIM1, MYBBP1A, TNPO3, CACNG4, PABPC4, NUP160, ATP5F1B, RPS10, CNGA1, HNRNPM, CAD, EZR, PAICS, RPL31, EEF1A2,
PRPF6, SMARCA4, CACNB2, TBC1D2B, SNRPD3, CATSPERD, NEDD4, USP19, H4C6, TRPV6, HNRNPA0, RPL24, STRBP, TRPM1, TRPV5, SERPINH1, LRRC40, ENO2, MIF, GUCY2F, TRPM7, DUT, NR3C1, CACNB1, FTSJ3,
RPL13, HSPA4L, UBA5, DYNC1LI1, TRPM8, GABARAP, RPL10, XRCC6, MDH2, TOP1, HNRNPA2B1, ACTBL2, DHX30, KRT35, SNRPG, SYNCRIP, TSLIG3A, TRPC4AP, PRDX4, SRI, RPS5, RPL21, HSPA4, PRKCI, PDCD6,
NOM1, SRSF1, UNC45A, FKBP1B, CUL3, ALB, AGL, RPS24, H1-10, CACNB4, RPL12, MATR3, CDC37L1, PSMD9, CHUK, ENO1, HSPA8, NUCLEOLIN, HNRNPF, TMEM33, CACNG2, LGALS3BP, RBBP4, CSTA, CCT7,
CDK1, U2AF2, RAD23A, KRT13, NUDC, RPS25, ARAF, SRSF11, RPS13, RPL3, TEDC1, SLC25A5, KRT16, KRT5, MTPN, EGLN1, HSD3B7, ATP2B2, RPL19, SSB, SEC23B, RPS7, PHKG2, KRT6C, HTR3C,
NEDD8, PDHA1, SPNS1, ALDH3A2, CHORDC1, CACYBP, TRPM3, ITPR1, P2RX1, PDIA3, PSPC1, KIFBP, DHX9, TIAL1, GPI, SNRNP200, RPL7, IGF2BP3, EIF2AK2, KHSRP, EPRS1, CLIC2, SEC23A, ILF2, XRN2,
ATG3, SQSTM1, RPLP2, PEBP1, SUMO3, KRT85, DDX1, RRP1, HNRNPU, RPL4, PACS1, KRT71, RYR3, SEC61A2, EEF1G, NBR1, SERPINB3, AAMP, INPP5K, AHSA1, MCOLN3, PTBP1, SPTAN1, UNC80, PRPF19,
NAP1L1, ACAT1, SFPQ, CACNA2D3, TGM3, CATSPERB, ARG1, CHTOP, DOCK7, TUFM, NIPSNAP1, PHGDH, KRT9, SEC61A1, KRT33B, RBM34, TMC1, CATSPER4, PAIP2, IMPDH2, SRSF4, RPL23A, PDIA6, HSPH1, PLRG1,
TNRC6B, RPS9, SNRPD1, TUBB, AGO1, TRPV4, HSPA7, EWSR1, MAP1B, NPM1, TUBA1A, RADX, FKBP4, KRT75, UBA52, HNRNPK, LANCL1, RPL14, S100A9, CTSA, KRT3, TRIM45, YBX1, RFC2, GARS1,
TRPV1, HADHA, CANX, RTCB, PNPLA2, CACNA1D, SAAL1, SUCLG2, HNRNPA1, RPL11, CATSPER3, HSPA1L, SUMO1, CCT2, EEF2, RPL34, RBM28, NOC3L, YBX3, RPS8, ALYREF, NUP210, PTGES3, TFG, HSD17B10,
AHCY, PPIA, CACNA1A, GABARAPL2, KRT2, WBP2, IKBKB, SNRPE, TBCE, TGM1, WDR5, ACTA2, EIF4A1, RSL1D1, CTNND1, DMWD, TRPC7, AZGP1, LRPPRC, GTF3C3, TUBA1C, PWP1, CARM1, KRT76, RBM39,
RPL22, TRPC5, MCMBP, NUP88, SMARCC2, HSPE1, RIPK1, RPS19, G3BP1, RPS17, TRPM6, TRPC3, CACNA2D2, KRT24, EXOSC3, IGF2BP1, RANBP6, KRT82, NOP2, PRDX6, PABPN1, CATSPERG, DPF2, CKB, ITPR3,
PDXK, HNRNPL, STRAP, ATP2B1, HSP90AA1, DNAJB6, XRCC5, HNRNPH1, FH, C1QBP, MCM4, TSR2, HSPA5, RAB11FIP5, CACNA1B, GTPBP4, CCT3, NFKB1, SMARCB1, IDH2, TPCN1, TIA1, HNRNPH2, TPCN2, CDSN,
SPTBN1, C18orf32, CACNA1E, CDC37, TRPM2, GRWD1, HSP90AA2P, ATP5F1A, DDX21, KRT14, CDK11A, TUT4, PCMT1, HSPA1B, HTR3A, STIP1, FTO, KRT80, SNRNP70, PRMT1, TRIM21, RPS16, RPL7A, HNRNPH3, ATG7,
KARS1, RPLP0, MPP2, CLTC, HSPB1, IRGQ, HNRNPAB, CAPZB, PABPC1, CACNB3, DSG1, LUC7L2, HTR3D, MARS1, CAMK2G, TUBA4A, RPL8, SLC25A3, IKBKG, SNRPC, RPS11, PUF60, HNRNPUL1, H2AZ1, KEAP1,
HNRNPD, DNAJC10, RAE1, ELAVL1, PFN1, TUBB4B, RPL36, SRSF2, PHB1, RPL35A, CDK4, RPS15A, DDX17, STAU1, TRDN, ANKMY2, THOC6, SIRT7, RIPK3, RPL30, EEF1B2, ACTB, SRPRB, RCN2, RPS6,
GSTP1, RCBTB1, HTR3B, TTBK2, HNRNPDL, KRT6B, SMC1A, RO60, H2BC21, ORAI1, NUDT1, HSPA9, GYG2, TRAP1, RPTN, LARP1, WDR62, TARDBP, SNRPF, HADHB, SLC1A5, ILK, DOK7, DHX15, DDX3X,
SNRPB, NAP1L4, PURA, CTPS1, PLOD1, TAF15, RPL13A, PRDX2, GLMN, CATSPER1, SNRPA, TXN, MOV10, PPP2R1A, RPS4X, ATG4B, PRPF38B, LYAR, CSE1L, SUMO2, ATG16L1, PRPH, RPS23, KRT77, ATAD1,
U2AF1, GPC6, TTC4, DDX5, CKAP4, MCOLN2, ANK2, OGFOD1, RBMXL2, TCP1, DSG4, RPL10A, RPS2, KRT78, RPLP1, FKBP5, HERC2, PFN2, IPO5, PHB2, KRT6A, POLR2E, UBC, FUS, ANKFY1,
H1-2, PDCD2, H2AC4, PKM, CLTCL1, HYOU1, MCCC2, KRT31, NRF1, AGO2, CACNA1C, RPL6, DLST, HSPD1, FKBP8, CPSF6, SNRPD2, TRPA1, HNRNPA3, HSP90B1, TRA2A, TRIM28, TUBB1, HSPA6, ILF3,
DHX36, NEK9, TRNT1, YAE1, FLG2, FAU, RPS3, PRKDC, LIN7A, HK2, RFC1, SRSF3, CCT6A, DOK1, GM2A, SEC24C, HSP90AB1, NCBP1, PRDX3, CATSPER2, PPP3CB, SUGT1, DNAJA1, HACD3, PRDX1,
ZNF638, CDK9, H2BC13, YWHAZ, PHKG1, AAK1, PHKA1, DAP3, MCOLN1, SRSF10, PARK7, PLOD3, ATP6V1G2, EBNA1BP2, G3BP2, EEF1A1, RPL15, MC1R, KRT10, RPS18, SRSF5, ATP2B4, TRPV3, DDX24, RANBP2,
CNGB1, PPP1CC, KRT1, VSIG8, YWHAE, TRPC4, GCN1, NEURL4, SRSF7, NUDT21, NUDCD3, SERBP1, RPL10L, RPS20, STBD1, JUP, ITPR2, CALR, HMOX2, RPL5, SSBP1, BAG1, SDHA, AURKB, TRPV2,
LRRC15, RPL18, P4HB, ACADSB, DSP, CALM1, RBM4B, WDR77, ATP2B3, RPL27, DGAT2L7P, SNRNP27, TMEM160, SSR4, TRPC1, GFAP, KYAT3, EFTUD2, PHKA2, RYR1, DAZAP1, TRPC6, PHKB, HNRNPC, RTRAF,
SMARCC1, NIPSNAP2, VIM, RPL28
